# Shawl scrotum

Organism: Homo sapiens
Source: Human Phenotype Ontology gene annotations

Superior margin of the scrotum superior to the base of the penis.

Genes with this phenotype in their diseases (27):
- MEGF8 (multiple EGF like domains 8): MEGF8-related Carpenter syndrome (OMIM:614976, 1/5)
- TWIST2 (twist family bHLH transcription factor 2): Barber-Say syndrome (ORPHA:1231, occasional)
- EP300 (EP300 lysine acetyltransferase): Rubinstein-Taybi syndrome due to CREBBP mutations (OMIM:180849)
- SPECC1L (sperm antigen with calponin homology and coiled-coil domains 1 like): Teebi hypertelorism syndrome 1 (OMIM:145420, 1/2); SPECC1L-related hypertelorism syndrome (ORPHA:1519, frequent)
- METTL23 (methyltransferase 23, arginine): intellectual developmental disorder, autosomal recessive 44 (OMIM:615942, 1/2)
- SEL1L (SEL1L adaptor subunit of SYVN1 ubiquitin ligase): progressive ataxia absent speech neurodevelopmental disorder with poor growth and dysmorphic facies (OMIM:621067, 1/1)
- ORC1 (origin recognition complex subunit 1): Meier-Gorlin syndrome 1 (OMIM:224690)
- EFNB1 (ephrin B1): craniofrontonasal syndrome (OMIM:304110); Craniofrontonasal dysplasia (ORPHA:1520, occasional)
- LAMA5 (laminin subunit alpha 5): bent bone dysplasia syndrome 2 (OMIM:620076, 1/1)
- DYRK1A (dual specificity tyrosine phosphorylation regulated kinase 1A): DYRK1A-related intellectual disability syndrome due to 21q22.13q22.2 microdeletion (ORPHA:268261, occasional)
- PTRH2 (peptidyl-tRNA hydrolase 2): neurologic, endocrine, and pancreatic disease, multisystem, infantile-onset 1 (OMIM:616263, 1/1); Infantile multisystem neurologic-endocrine-pancreatic disease (ORPHA:456312, occasional)
- SRRM2 (serine/arginine repetitive matrix 2): intellectual developmental disorder, autosomal dominant 72 (OMIM:620439, 1/14)
- LHX1 (LIM homeobox 1): 17q12 microdeletion syndrome (ORPHA:261265, occasional)
- NEXMIF (neurite extension and migration factor): X-linked intellectual disability, Cantagrel type (ORPHA:85277, frequent)
- HNF1B (HNF1 homeobox B): 17q12 microdeletion syndrome (ORPHA:261265, occasional)
- TBX3 (T-box transcription factor 3): ulnar-mammary syndrome (OMIM:181450)
- FGD1 (FYVE, RhoGEF and PH domain containing 1): Aarskog-Scott syndrome, X-linked (OMIM:305400, 2/2); Aarskog-Scott syndrome (ORPHA:915, very frequent)
- ATRX (ATRX chromatin remodeler): alpha-thalassemia/impaired intellectual development syndrome, X-linked (OMIM:301040)
- MID1 (midline 1): Opitz GBBB syndrome (ORPHA:2745, occasional)
- MED12 (mediator complex subunit 12): blepharophimosis - intellectual disability syndrome, MKB type (OMIM:300895, 1/5)
- PSMD12 (proteasome 26S subunit, non-ATPase 12): Stankiewicz-Isidor syndrome (OMIM:617516, 1/4)
- CDK4 (cyclin dependent kinase 4): primary autosomal recessive microcephaly 31 (OMIM:621507, 1/1)
- TMCO1 (transmembrane and coiled-coil domains 1): craniofacial dysmorphism, skeletal anomalies, and impaired intellectual development 1 (OMIM:213980)
- NSUN2 (NOP2/Sun RNA methyltransferase 2): intellectual developmental disorder, autosomal recessive 5 (OMIM:611091, 1/1)
- CREBBP (CREB binding lysine acetyltransferase): Rubinstein-Taybi syndrome due to CREBBP mutations (OMIM:180849)
- TBX4 (T-box transcription factor 4): 17q23.1q23.2 microdeletion syndrome (ORPHA:261279, occasional)
- SAMD9 (sterile alpha motif domain containing 9): MIRAGE syndrome (OMIM:617053, 4/6)

Identifier: HP:0000049
Synonyms: Overriding scrotum; Scrotum surrounds penis
Parent terms: is a Abnormal scrotum morphology
